DROSHA (drosha ribonuclease III)
Homo sapiens, ChIP-Atlas target genes

Method: ChIP-seq peaks within 1 kb of the transcription start site, averaged over public experiments; at most 1,000 genes are listed

Genes ranked by mean peak score (8):
- RGPD2 (RANBP2 like and GRIP domain containing 2)
- RGPD1 (RANBP2 like and GRIP domain containing 1)
- MTRNR2L2 (MT-RNR2 like 2 (pseudogene))
- MTRNR2L8 (MT-RNR2 like 8 (pseudogene))
- MTRNR2L10 (MT-RNR2 like 10 (pseudogene))
- MTRNR2L9 (MT-RNR2 like 9 (pseudogene))
- LGR6 (leucine rich repeat containing G protein-coupled receptor 6)
- CXXC1 (CXXC finger protein 1)
